# ceramide phosphoethanolamine catabolic process

Organism: Rattus norvegicus
Source: Gene Ontology annotations
Aspect: biological process
Evidence codes: ISO sequence orthology

The chemical reactions and pathways resulting in the breakdown of ceramide phosphoethanolamine.

Genes annotated directly (1):
- Etnppl (ethanolamine-phosphate phospho-lyase): acts upstream of or within, ISO

Identifier: GO:1905372
Synonyms: ceramide phosphoethanolamine breakdown; ceramide phosphoethanolamine catabolism; ceramide phosphoethanolamine degradation
Parent terms: is a phospholipid catabolic process; is a sphingolipid catabolic process
